# Pigment-dispersion syndrome

Organism: Homo sapiens
Source: Enrichr library Rare Diseases GeneRIF Gene Lists
Set type: genes associated with a disease
Resource: https://www.ncbi.nlm.nih.gov/gene/about-generif

Genes (108):
ABCA1, ACE, ADRB1, ADRB2, AFAP1, APOE, AQP1, ASB10, ATOH7, BDNF, CAT, CAV1, CAV2, CCN2, CDC7, CDH1, CDKN1A, CDKN2A, CDKN2B, CDKN2B-AS1, CLU, COCH, COL5A1, COL8A2, CYP1B1,
CYP2D6, CYP46A1, EDN1, EDNRA, ELN, EPO, ERCC2, ESR1, ESR2, FAS, FASLG, FBN1, FOXC1, GALC, GAS7, GJA1, GLC1C, GRIN2B, GSTM1, GSTP1, GSTT1, HSP90B1, HSPA1A, IL1A, IL1B,
IL1RN, IL6, LMX1B, LOXL1, LTBP2, MMP1, MMP2, MMP9, MTHFR, MYOC, NCK2, NOS2, NOS3, NRG2, NTF4, OGG1, OLFM2, OPA1, OPTC, OPTN, PITX2, PLXDC2, PON1, PTGFR, PTGS2,
RHOA, SERPINE1, SIX1, SIX6, SLC23A2, SLC4A10, SLCO2A1, SOD2, SPARC, SPP1, TAP1, TAP2, TBK1, TGFB1, TGFB2, TGFBR3, TGM2, TIMP1, TLR4, TMCO1, TNF, TNFRSF1A, TP53, TTR, VAMP5,
VAMP8, VAV2, VAV3, WDR36, WWTR1, XRCC1, YAP1, ZNF469
